# 3-dehydroquinate dehydratase activity

Organism: Nakaseomyces glabratus CBS 138
Source: Gene Ontology annotations
Aspect: molecular function
Evidence codes: IEA electronic annotation

Catalysis of the reaction: 3-dehydroquinate = 3-dehydroshikimate + H2O.

Genes annotated directly (1):
- CAGL0M11484g: enables, IEA

Identifier: GO:0003855
Parent terms: is a hydro-lyase activity
